Organism: Caenorhabditis elegans
Source: WormBase phenotype annotations

Genes whose perturbation gives this phenotype (24):
- atl-1 (Serine/threonine-protein kinase ATR;non-specific serine/threonine protein kinase): (RNAi) WBPaper00026962
- atm-1 (Serine/threonine-protein kinase ATM): (RNAi) WBPaper00026962; (RNAi) WBPaper00027740
- C25A1.16 (uncharacterized protein): (RNAi) WBPaper00027740
- ccnk-1 (Cyclin-like domain-containing protein): (RNAi) WBPaper00027740
- cep-1 (Transcription factor cep-1): (allele) WBPaper00004919
- drh-3 (Helicase ATP-binding domain-containing protein): (RNAi) WBPaper00027740
- eel-1 (HECT-type E3 ubiquitin transferase): (RNAi) WBPaper00027740
- exos-3 (Exosome complex component RRP40): (RNAi) WBPaper00027740
- fath-1 (Fatty acid 2-hydroxylase): (RNAi) WBPaper00027740
- hrg-13 (Heme Responsive Gene): (RNAi) WBPaper00027740
- ina-1 (Integrin alpha ina-1): (RNAi) WBPaper00027740
- ing-3 (Inhibitor of growth protein): (RNAi) WBPaper00032356
- lig-4 (DNA ligase IV): (allele) WB:WBVar00249779
- nobh-1 (RNA-binding protein NOB1): (RNAi) WBPaper00027740
- nola-3 (Putative H/ACA ribonucleoprotein complex subunit 3): (RNAi) WBPaper00027740
- pcyt-1 (Putative choline-phosphate cytidylyltransferase;choline-phosphate cytidylyltransferase): (RNAi) WBPaper00027740
- rad-51 (DNA repair protein RAD51 homolog): (RNAi) WBPaper00004767; (RNAi) WBPaper00027740
- rme-2 (EGF-like domain-containing protein): (RNAi) WBPaper00036343
- rpa-1 (putative replication factor A 73 kDa subunit): (RNAi) WBPaper00026962
- sex-1 (Steroid hormone receptor family member cnr14): (RNAi) WBPaper00027740
- spo-11 (DNA topoisomerase (ATP-hydrolyzing);Meiotic recombination protein spo-11): (RNAi) WBPaper00037879
- sup-37 (C2H2-type domain-containing protein): (RNAi) WBPaper00027740
- tyr-2 (ShKT domain-containing protein): (RNAi) WBPaper00036343
- tyr-3 (Putative tyrosinase-like protein tyr-3): (RNAi) WBPaper00036343

Further genes annotated to more specific terms (51):
- daf-2 (Insulin-like receptor subunit beta;Protein kinase domain-containing protein;receptor protein-tyrosine kinase)
- ced-13 (uncharacterized protein)
- R13H8.3 (ncRNA)
- vhl-1 (von Hippel-Lindau tumor suppressor homolog)
- cey-3 (CSD domain-containing protein)
- ubh-3 (Ubiquitin carboxyl-terminal hydrolase)
- xpd-1 (General transcription and DNA repair factor IIH helicase subunit XPD)
- xpc-1 (XPC (Xeroderma Pigmentosum group C) DNA repair gene homolog)
- rle-1 (Regulation of longevity by E3 ubiquitin-protein ligase)
- F45H10.2 (Cytochrome b-c1 complex subunit 8)
- akt-2 (Serine/threonine-protein kinase akt-2)
- pro-2 (Nucleolar complex protein 2 homolog)
- cgh-1 (ATP-dependent RNA helicase cgh-1)
- inx-5 (Innexin-5)
- ced-9 (Apoptosis regulator ced-9)
- C32D5.11 (RING-type domain-containing protein)
- hrdl-1 (E3 ubiquitin-protein ligase hrd-like protein 1)
- car-1 (Protein LSM14 homolog car-1)
- R13H8.4 (ncRNA)
- garr-1 (putative H/ACA ribonucleoprotein complex subunit 1-like protein)
- kri-1 (FERM domain-containing protein)
- chk-1 (Serine/threonine-protein kinase chk-1)
- rad-54.L (DNA repair and recombination protein RAD54-like)
- rpm-1 (E3 ubiquitin-protein ligase rpm-1)
- nhl-1 (RING finger protein nhl-1;RING-type domain-containing protein)
- ubh-2 (Ubiquitin carboxyl-terminal hydrolase)
- W04D2.4 (C2H2-type domain-containing protein)
- set-2 (Histone-lysine N-methyltransferase set-2)
- xpb-1 (General transcription and DNA repair factor IIH helicase/translocase subunit XPB)
- abl-1 (F-actin binding domain-containing protein;Tyrosine-protein kinase;Tyrosine-protein kinase abl-1)
- R13H8.5 (ncRNA)
- egl-9 (Hypoxia-inducible factor prolyl hydroxylase)
- daf-16 (Forkhead box protein O)
- rpoa-2 (DNA-directed RNA polymerase I subunit RPA2 homolog)
- ced-3 (Cell death protein 3 subunit p17)
- Y76B12C.6 (TPR_REGION domain-containing protein)
- sel-8 (Protein lag-3)
- C07H6.10 (ncRNA)
- pdk-1 (3-phosphoinositide-dependent protein kinase 1)
- sgk-1 (Serine/threonine-protein kinase sgk-1)
- ced-4 (Cell death protein 4)
- fcd-2 (FANCD2)
- wwp-1 (E3 ubiquitin-protein ligase wwp-1)
- hyl-1 (Ceramide synthase hyl-1;TLC domain-containing protein)
- lagr-1 (putative ceramide synthase lagr-1)
- gex-5 (RING-type domain-containing protein)
- rcq-5 (ATP-dependent DNA helicase)
- mpk-1 (Mitogen-activated protein kinase mpk-1)
- tank-1 (Poly)
- R13H8.6
- akt-1 (Serine/threonine-protein kinase akt-1)

Phenotype: germ cell ionizing radiation response variant
Germ cells exhibit variations in their response to ionizing radiation compared to that observed in control animals.
Identifier: WBPhenotype:0000712
Parent terms: is a germ cell physiology variant; is a cell ionizing radiation response variant
Child terms with annotated genes: germ cell hypersensitive ionizing radiation (23); germ cell resistant ionizing radiation (39)
